# integrin alpha8-beta1 complex

Organism: Homo sapiens
Source: miEAA, miRPathDB GO Cellular component mature

microRNAs (1):
hsa-miR-183-5p
